# POLR3E

Organism: Homo sapiens
Source: miEAA, NPInter mature

microRNAs (14):
hsa-miR-33a-3p, hsa-miR-33b-3p, hsa-miR-217-5p, hsa-miR-493-5p, hsa-miR-3167, hsa-miR-508-3p, hsa-miR-21-3p, hsa-miR-129-5p, hsa-miR-211-3p, hsa-miR-186-3p, hsa-miR-204-3p, hsa-miR-767-3p, hsa-miR-4274, hsa-miR-590-3p
